Organism: Saccharomyces cerevisiae S288C
Source: Gene Ontology annotations
Aspect: cellular component
Evidence codes: IDA direct assay; IEA electronic annotation; IPI physical interaction

Genes annotated directly (6):
- EGO2 (Ego2p): part of, IPI with SLM4 PMID:26206314; IPI with MEH1 PMID:26206314; IPI PMID:31579828
- GTR1 (Rag GTPase GTR1): part of, IDA PMID:16732272; IPI PMID:16732272; IPI PMID:31579828
- GTR2 (Gtr2p): part of, IPI with SLM4 PMID:15989961; IPI with MEH1 PMID:15989961; IDA PMID:16732272; IPI PMID:16732272; 1 more
- LTV1 (ribosome biogenesis protein LTV1): part of, IDA PMID:16732272; IPI PMID:16732272
- MEH1 (Meh1p): part of, IPI with SLM4 PMID:15989961; IPI with GTR2 PMID:15989961; IDA PMID:16732272; IPI PMID:16732272; 2 more
- SLM4 (Slm4p): part of, IPI with MEH1 PMID:15989961; IPI with GTR2 PMID:15989961; IDA PMID:16732272; IPI PMID:16732272; 2 more

GO term: Ragulator complex
A vacuolar membrane-anchored guanine nucleotide exchange factor (GEF) complex for the Rag GTPases (Gtr1-Gtr2 GTPase complex GO:1990131) in TORC1 signaling pathway. In human, Ragulator is comprised of the membrane anchor subunit LAMTOR1 (Meh1p in S. cerevisiae, Lam1 in S. pombe), a GEF subunit LAMTOR2 ( Slm4 in S. cerevisiae , Lam2 in S. pombe ) , LAMTOR3 (no S. cerevisiae ortholog identified, Lam3 in S. pombe) , LAMTOR4 (no S. cerevisiae ortholog identified, Lam4 in S. pombe), and LAMTOR5 (no S. cerevisiae or S. pombe ortholog identified).
Identifier: GO:0071986
Synonyms: MAPKSP1/ROBLD3/C11orf59 complex; Rag GEF
Parent terms: is a guanyl-nucleotide exchange factor complex; is a membrane protein complex; part of vacuolar membrane
